Organism: Canis lupus familiaris
Source: Gene Ontology annotations
Aspect: biological process
Evidence codes: IEA electronic annotation; ISS sequence or structural similarity

Genes annotated directly (1):
- PDGFB (platelet derived growth factor subunit B): involved in, ISS

Genes annotated directly: involved in, IEA (11):
ROMO1 F2 CD36 DCXR AGT TSPO PDGFRB TGFBR2 RNF41 THBS1 NFE2L2

Further genes annotated to more specific terms (11):
- TGFB1 (transforming growth factor beta 1)
- SYK (spleen associated tyrosine kinase)
- TLR4 (toll like receptor 4)
- PRKCD (protein kinase C delta)
- ADGRB1 (adhesion G protein-coupled receptor B1)
- SNCA (synuclein alpha)
- ZNF205 (zinc finger protein 205)
- ITGAM (integrin subunit alpha M)
- RAB27A (RAB27A, member RAS oncogene family)
- F2RL1 (F2R like trypsin receptor 1)
- CRP (C-reactive protein)

GO term: positive regulation of reactive oxygen species metabolic process
Any process that activates or increases the frequency, rate or extent of reactive oxygen species metabolic process.
Identifier: GO:2000379
Synonyms: positive regulation of reactive oxygen species metabolism; positive regulation of ROS metabolic process
Parent terms: is a positive regulation of metabolic process; is a regulation of reactive oxygen species metabolic process
Regulates: positively regulates reactive oxygen species metabolic process
Child terms with annotated genes: positive regulation of superoxide anion generation (6); positive regulation of hydrogen peroxide catabolic process (1); positive regulation of reactive oxygen species biosynthetic process (5)
